Organism: Homo sapiens
Source: ChEA3 tissue library, hematopoietic
Content: genes co-expressed with the factor in samples of this tissue

Co-expressed genes (300):
RP11-101P17.15, RP11-44F14.4, RPSAP21, ESRRAP2, OFD1P4Y, RP11-457D20.2, SLC37A3, RP11-100G15.12, RP11-15B24.3, RP11-173M1.5, PRM3, CYCSP19, CYCSP20, RPL7L1P5, DIP2A, SLC25A46, ERVFRD-3, GRIP1, CTD-2533K21.1, RP11-117N2.2, RP11-215D10.1, INTS14, TFF1, CASKP1, ACP6,
RP11-390G14.1, RP11-708J19.3, RPS2P45, RTP3, USP9YP13, WBP1L, CUZD1, ZNF253, TYW3, CTD-2593A12.4, BNIP3P9, DSG2, OCM, PRP4K, RASGEF1B, SPCS2P3, ZNF660, INIP, PEF1, GPR171, STIM2, SSBP1, OR2L6P, KRT8P20, RPL32P1,
SPMIP3, SEPHS1P1, OR7E37P, MPHOSPH6, NCOA7, CTD-2139B15.1, ZNF557, DCTD, RTCA, USP15, FAM120B, USP40, SAT1, SLC26A3, SLC29A2, CTC-429C10.7, CAMLG, CETN4P, RP11-530A18.1, RP11-478H16.1, PHIP, CYCSP52, DNAJC6, MAP3K9, ZNF132,
FAM53C, EIF1AX, SPATA31A1, AC130709.1, RP11-536P16.2, ZNF608, ATG14, MPDZ, CYLD, FAM86C2P, CTD-2528L19.4, CARD17P, FKBP7, FOXO1, EGR1, RP11-323I15.2, AL513523.1, AL513523.2, OCM2, HNRNPA1P73, ARMC10P1, RP11-60E8.4, SCAF11, SPG11, DENND11,
HSPE1P26, KIAA0825, RPF2P1, PSMA2P2, TMEM39A, PKD1P6, NDRG3, EPHA8, RP11-613F22.6, CCDC169, DCAF5, SSPN, ITIH2, SLC37A4, ATP7B, TMEM14EP, PRKG1, SPACDR, ZNF133, ZBTB41, SELP, HSD17B10, PRPS1P2, RP11-108K14.8, SAR1B,
RIF1, SEC31A, ITGB1P1, FABP5P11, GOPC, NUDT3, BTBD10, UCHL5, TTLL7, MCF2, STOX1, UBFD1, USO1, GOLM2, RALYL, FSIP2, DPP4, RP1-3E10.2, RP13-650G11.1, AC069063.2, ZNF451, ZC2HC1A, OCLM, ARHGEF26, MATR3,
GJA5, IL31RA, P2RY14, HIP1, HIPK1, RPS29P12, EBAG9, ZNF215, RLIMP2, SYNE1, CTD-2135J3.4, TMEM72, HNRNPA1P32, LRRFIP2, EZH2P1, MYL12BP1, BNIP2, RP11-119H12.1, SPDYA, AF196972.3, NCK1, TRAPPC4, RHNO1, TBC1D3, ANGPTL3,
VEGFB, CCT7P2, AC005779.2, AGAP13P, ZFC3H1, PLPP5, SNX5, TMEM144, KTN1, IFNGR1, UPF3B, ENPP7P3, IPO5, EIF4A1P11, CPNE3, JAML, HSPD1P11, NELFE, THAP4, GGNBP1, ITGB1, ZFP1, AC108059.2, TAF9, ZNF267,
GAPVD1, RBMX2P3, AC079907.1, HERC2P9, SMIM10, SNAPC1, MED7, RP11-136H13.2, H3P12, RP11-106J23.1, ETNK1, CDC42BPA, BSCL2, RPS20P33, TPRG1, OR2L1P, CRELD1, ZNF263, ZNF827, CCNT1, RPS4XP4, FANCF, TAF1, DAG1, CCDC148,
TMPRSS9, GSPT1, C11orf65, ALG1L15P, ZSCAN29, RP11-123C21.1, FBXL12, EPS15, ZC3H11A, PHLPP1, PPP4R3B, CDK19, CH17-184J24.1, LRIG2, RP11-324F21.1, PLPP6, RP11-690D19.1, MBTD1, HNRNPH3, RP11-12D24.6, UTP14C, PIN4, NOL10, TASP1, TNRC6B,
TRMT13, SGPP2, SPDYE17, MPZL3, UGT1A7, ZRANB3, TMEM198B, DUXAP9, KAT6A, DYNLT1, RPSAP63, IGFBP1, RBM27, RASGEF1A, KCNRG, ZNF33B, TESPA1, RP11-733D4.2, TMEM14A, OOSP1, SCN2B, IFNAR2, TPR, HPN, PA2G4,
RP11-638I8.1, RABGAP1, MTCO1P11, METTL23, YBX3, EFCAB14, FANK1, ART2P, DDX46, SLC38A11, RUFY2, RGS20, RNF150, EBNA1BP2, ZNF496, METAP2, NLRC3, LLNLR-285B5.1, ZNF668, ATAT1, NEK1, SURF6, METTL5, TM4SF1, CTR9

Transcription factor: TIGD7 (tigger transposable element derived 7)
